positive regulation of cell adhesion involved in single-species biofilm formation
Pseudomonas aeruginosa PAO1, Gene Ontology annotations

Any process that activates or increases the frequency, rate or extent of cell adhesion involved in single-species biofilm formation.

Identifier: GO:1900189
Synonyms: up regulation of cell adhesion involved in single-species biofilm formation; up-regulation of cell adhesion involved in single-species biofilm formation; upregulation of cell adhesion involved in single-species biofilm formation
Parent terms: is a positive regulation of cell-substrate adhesion
Regulates: positively regulates cell adhesion involved in single-species biofilm formation
Aspect: biological process
Evidence codes: IMP mutant phenotype

Genes annotated directly (1):
- algU (RNA polymerase sigma factor AlgU): involved in, IMP PMID:20348252
